# HSFY1 (heat shock transcription factor Y-linked 1)

Organism: Homo sapiens
Source: ChEA3 tissue library, osteoblast
Content: genes co-expressed with the factor in samples of this tissue

Co-expressed genes (300):
RP3-509I19.6 TPM3P7 RP3-466I7.1 CTB-161M19.2 CTC-209L16.1 AC092638.1 RP11-74B21.1 NDUFB5P1 RP11-713C19.1 RP11-474N8.9 NACAP2 RP5-859I17.3 AC017083.2 AC008427.2 RPL7P35 SATB2 RP11-384C12.1 RP1-72A23.3 OSTCP8 ACTR3BP1 BNIP3P19 GEMIN8P3 MTND6P9 RP11-424E7.5 RPS17P8
RP11-342F21.1 ABCD1P4 MRPS21P8 CLDN8 RP11-513D4.1 NDUFB4P1 STXBP5 RP11-363H12.1 RP11-271K11.5 MTND5P31 SIGLEC12 RP11-359M6.2 RP11-583F2.6 RP11-271C24.3 AMOTL2 ZNF727 LCA5 ZXDA SDHCP3 RBMS3 RP11-366M4.12 TAB3P1 RP11-71C5.2 RGPD8 ZNF780B
AP001342.1 MTCO3P39 RP11-95P9.1 RP11-344N17.3 PIKFYVE RP11-613H2.3 ARHGAP31 APOL6 RP11-330C7.4 RP11-556O9.3 RNF148 ZNF28 RP11-114M5.1 POU5F1P4 TPP2 LMTK2 YAP1P1 USF3 SOX4 RP11-19J3.5 ZNF525 UBR2 KDM5A PPP1R8P1 DGKE
IFI30 XPR1 MGA NDUFA8P1 DDX50P1 FAM151B FCF1P1 ZC3H11A ZNF844 DPPA2P1 CSNK1G1 RP11-390G14.1 EI24P2 RP11-278L15.7 DMXL2 RLIM ERCC6L2 GCNT1P1 ZNF234 RP5-1046G13.2 GPR79P RP11-927P21.6 USP24 RP11-525G12.1 NTNG2
RANBP2 GPATCH2 ALPK2 ZNF81 RP4-809F4.1 OR9H1 OR10AD1 UBE2L2 TRIP11 CH17-64J14.4 ZBTB41 ERBIN DENND4A USP32 ZNF782 RPL31P28 PHC3 RP11-1264N5.1 CBX3P3 RP11-402G3.5 AC096949.1 RP11-451F14.1 MYO1H ZNF638 CREB1
MAP1A HECTD1 TMX2P1 KRTAP26-1 ARHGAP12 ZNF708 RP11-144C15.1 LDHAP2 ASH1L ATG2B CEP85L XRN1 RP11-1109M24.14 UBE4A ZNF148 SERAC1 RP11-353N4.5 MLH3 LONP2 ZNF407 RP11-349N19.2 UBN2 SETX TDRD3 PHLPP2
PDPK2P KRT8P46 TOMM20P3 HIGD1AP16 AASS ATF7IP ZNF75BP ALS2 CPNE8 CCDC144CP ARMC10P1 TTC3 INSL4 ZNF658 PCNPP1 LRP2BP FBXO25 SHPRH FOXN2 ALG1L11P AC073150.6 RP11-15E18.5 UGGT1 CA13 ZMYM4
PSMA6P1 IPO8P1 RNF169 CBLB SORCS2 AC097523.3 RWDD4P1 FRS2 ERICH3 TAFA5 ZNF280C UBR5 WDR7 RP11-292B8.2 ARNT INO80D ACOX1 RP11-462D18.2 ZNF587B POLR3DP1 RP11-803B1.3 RP11-75A9.3 DENND4C CCSER1 CDY4P
AC018463.4 MICU3 ZSCAN31 VPS13D MYO9A DYRK2 EIF4EP1 LL0XNC01-116E7.5 HYCC2 GDAP2 RP4-635A23.4 ATMIN GAPDHP61 RP11-58H15.3 GFY CTD-2311B13.10 SEC31A RP11-329J18.4 AC003080.4 ZBED6 ZBTB24 CICP9 KANSL1 BRAF KRT18P60
DOCK5 AL109923.1 RP11-511H9.3 NFATC3 BRWD1 RP11-16E23.4 GCNT1 ZNF350 PYGO1 NSUN3 AC138517.4 TPRXL TRBV6-7 WASHC4 ZNF221 DNAJC19P7 NDUFAF4P4 SLC4A7 ZNF510 CNN2P9 NOTCH2NLA AC006116.20 SPIN1 BIRC6 CATSPERT
TTC34 THSD7A UTRN KRTAP2-5P CMA1 SETDB1 ZYG11B PTTG3P LNPEP CHMP4BP1 AC012513.4 ABCA5 RP11-402L5.2 ZZZ3 MTCO1P8 NACA4P LINC03043 TAS2R63P ATP6V0CP1 PRR14L AC093716.1 ZNF264 PPP1R14BP2 SLC25A24P2 ZFX
MED13 RP11-452D12.1 ATAD2B RP11-680G24.4 RPL7L1P10 CRACR2A DYRK1A MAGI1 TRPM7 AC022819.1 EBF1 AC108059.4 ZNF468 POLK TSPYL5 H2AB2 SPCS2P3 RP11-180P8.4 UBE4B TET2 ANKRD26 KLHL11 IVNS1ABP RP11-332L8.1 RP11-631M6.3
